# glycocalyx

Organism: Mus musculus
Source: Gene Ontology annotations
Aspect: cellular component
Evidence codes: IDA direct assay

A carbohydrate rich layer at the outermost periphery of a cell.

Genes annotated directly (1):
- Defb22 (defensin beta 22): located in, IDA (part of sperm) PMID:18787081

Further genes annotated to more specific terms (21):
- Cylc1 (cylicin, basic protein of sperm head cytoskeleton 1)
- Csnk2b (casein kinase 2, beta polypeptide)
- Cylc2 (cylicin, basic protein of sperm head cytoskeleton 2)
- Cyb5r3 (cytochrome b5 reductase 3)
- Afg3l2 (AFG3-like AAA ATPase 2)
- Ssbp1 (single-stranded DNA binding protein 1)
- Ak9 (adenylate kinase 9)
- Psma6 (proteasome subunit alpha 6)
- Ptpn23 (protein tyrosine phosphatase, non-receptor type 23)
- Ccin (calicin)
- Ndrg1 (N-myc downstream regulated gene 1)
- Spag6l (sperm associated antigen 6-like)
- Pkhd1l1 (polycystic kidney and hepatic disease 1-like 1)
- Spag6 (sperm associated antigen 6)
- Psmd10 (proteasome (prosome, macropain) 26S subunit, non-ATPase, 10)
- Eml4 (echinoderm microtubule associated protein like 4)
- Acadm (acyl-Coenzyme A dehydrogenase, medium chain)
- Akt1 (Akt serine/threonine kinase 1)
- Dctn3 (dynactin 3)
- Grk4 (G protein-coupled receptor kinase 4)
- Ndufs4 (NADH:ubiquinone oxidoreductase core subunit S4)

Identifier: GO:0030112
Parent terms: is a external encapsulating structure
Child terms with annotated genes: stereocilium coat (1); sperm glycocalyx (20)
